# ZNF397 (zinc finger protein 397)

Organism: Homo sapiens
Source: ChEA3 tissue library, prostate
Content: genes co-expressed with the factor in samples of this tissue

Co-expressed genes (300):
HNRNPA1P54, NEGR1, USP8, FBXL18, YIPF4, FOXP1, ZNF419, CNOT6L, ZC3H8, S1PR2, SSTR2, RP11-38O23.4, ZNF26, FLVCR1, GPR82, HEPACAM, BTBD7P1, AC092933.4, PPARA, TPH1, GDPGP1, SKIL, TNFSF13B, TTC28, INTS6,
RPSAP48, TRIM13, LMOD3, MED28, PLCE1, LRRC69, PCDHGA10, LRAT, CNNM2, BICC1, RIPOR2, ATAD3C, DOCK7, ME2, RP11-1264N5.1, NEDD9, RNF24, SLITRK4, WIPF2, GOLM2, HLA-DQA1, ZNF891, YAF2, SHPRH, BMPR1B,
PAQR8, KCNJ15, NEUROD2, MPV17L, UBE2W, N4BP2L2, NPM1P40, MAVS, TNPO1, ARL17B, SLC35E3, RP11-1023L17.1, CATSPER2, ZNF562, KRABD5, SHOX, ZNF493, BBIP1, TVP23C, SMAD2, AL596220.1, ZFP14, ATXN3, AC092881.1, FAM184B,
MBD5, FAABTP, SPDYA, ZNG1C, FLRT2, RP11-44M6.3, ANKLE1, RP4-569D19.5, AKR1B15, HOOK3, GK5, HYCC1, ZNF587B, KIN, RP11-124L9.2, SLC13A5, LRP2BP, ABL2, CD226, AC073333.1, EFCAB13, UBN2, ZNF793, CCDC125, DNASE1,
REV3L, ARID1B, AP1M1, LHFPL5, TAS2R30, AL136097.1, CRYBB2P1, KCNJ2, AGO3, DMAC2L, MLLT3, REL, MPDZ, MOG, PFN1P2, PLEKHA5, ACSM2B, AC073065.3, AP000347.2, FAM221A, ZNF121, MDM4, SP100, ZSCAN30, B4GALNT2,
LRRN3, POU5F2, PHC3, RP11-226E21.4, ZNF66, KCNJ5, FBXL2, MTND2P2, LRRC37A3, ERVW-1, PSG2, AC009060.1, GTF2IRD2, ZNF233, ZNF667, RORA, ZNF280D, ZNF814, ABI2, KLRD1, FAM241A, STAG3, CHST12, ZNF445, ALPK1,
CFLAR, FBXL20, ZNF506, NPIPB4, CFAP70, CLN5, NME9, FGF13, GOLGA2P5, RO60, TAC4, NKTR, HERC2P5, ZNF621, ICA1L, SECISBP2, CARINH, ABCA5, GSG1, ZNF333, LRRTM2, SMG1P7, ZNF519, HERC2P8, PDE6A,
ZNF587, AMN1, CSPG4P12, NAIP, TEX9, NEDD4, RNF168, MLANA, ZBTB37, ZNF37BP, ENOSF1, LINC02898, ZNF431, WTIP, PPIAL4G, ACOT11, CEP43, RBMS3, RP11-437B10.1, RP11-455G16.1, ARL17A, MFSD1P1, ZNF33A, KYNU, CC2D2A,
TCAF2, OLA1P3, ZNF470, ATP9B, ABCA9, WDR27, NEUROD1, LRCH3, ANKRD44, FSIP2, ZNF875, ZNF660, LPAL2, TPH2, SLC27A5, HELB, ZMAT1, WDPCP, SOX11, GPATCH2L, FAM47E, DPY19L2P1, RP11-814E24.1, ZNF37A, AC079753.4,
LONRF2, KIR3DX1, FRA10AC1, PBOV1, RP11-347C12.1, ZNF483, CYB5R4, KLF8, C12orf76, LCMT2, ACSM2A, EXOSC6, GABPB2, MACROD2, CNKSR3, RBM47, NOTCH2NLA, DPY19L3, ZC3H11D, ZNF268, UBAP1L, RP11-10O17.1, CCDC122, POLR2J3, C4BPB,
NOPCHAP1, FAM227A, PCDHA4, ATM, PAPPA, NIBAN3, SLC25A27, MTND1P32, ORC4, STK33, PBX1, AL023806.1, BAZ2B, MYLK3, SPATA6L, MAGI2, RGPD6, KANSL1L, GYG2P1, RGPD5, RASGEF1B, PARP11, ABCA6, SHROOM4, NPAP1,
RSKR, SPDYE10, INO80C, POC1B, RPAP2, PIAS2, HYKK, HERC2P9, TTC7B, ZNF708, ZNF382, BORCS8, SPATA31G1, ODF2L, TSSC2, ALG11, ZNF224, MYORG, USP49, CFAP44, RP11-9J18.1, PNISR, DIP2C-AS1, PSMG4, MRTFB
